# anterior axial hypoblast

Organism: Danio rerio
Source: FishEnrichr library Anatomy GeneRIF Predicted zscore
Set type: genes predicted for the term from their co-expression with genes already linked to it

Genes (63):
metap2b, vox, snw1, etv5b, fbl, sox11b, rbmx, cxcr4a, ddx39ab, vangl2, vgll4l, fgf8a, stm, pou5f3, rac1a, apela, dld, smo, snai1a, mych, her7, tbxta, gsc, vrtn, tdgf1,
ccnd1, sfrp1a, tp53, alcamb, her5, fzd7b, cdx4, foxi1, msgn1, tbx16, hdac1, brd2a, wnt8-2, hes3, sall4, akap12b, cyp26a1, gbx1, bmp2b, gpc4, fgf3, eve1, ruvbl1, foxa3, smarca4a,
dvl2, etv4, her1, ddx27, sox3, ctcf, chd7, fgfr1a, sae1, irx7, has2, crabp2b, wnt5b
